Organism: Drosophila melanogaster
Source: FlyBase phenotype annotations (phenotypic class, or the anatomical structure affected)
Further genes annotated only to more specific terms: 1446

Genes whose perturbation gives this phenotype (5):
- Mhc (Myosin heavy chain): Mhc<S1> PMID:17535853; Mhc<278A>
- Pink1 (PTEN-induced putative kinase 1): Pink1<B9> PMID:25743185
- pio (piopio): pio<unspecified> (somatic clone) PMID:15657084
- pot (papillote): pot<unspecified> (somatic clone) PMID:15657084
- ush (u-shaped): ush<Q41>

Phenotype: adult external thorax
The external integumentary structures that make up the surface of the adult thorax.
Identifier: FBbt:00004551
Parent terms: is a tagmatic subdivision of integument; part of adult thorax; part of adult integumentary system
Child terms with annotated genes: notum (306); pleurum (30); adult external prothorax (30); adult external mesothorax (292); adult external metathorax (12); leg (357); wing (1234); haltere (59); adult thoracic mechanosensory chaeta (205)
